Disease: gallbladder cancer
Species: Caenorhabditis elegans
Database: Alliance of Genome Resources disease annotations
Description: A biliary tract cancer that is located in the gallbladder.
Identifier: DOID:3121
Synonyms: cancer of gallbladder; gallbladder Ca; gall bladder cancer; gall bladder cancers; gallbladder cancers; localized malignant gallbladder neoplasm
Parent terms: is a biliary tract cancer; is a Gallbladder Neoplasms
Child terms with annotated genes: gallbladder carcinoma (16)
Evidence codes: IEA electronic annotation

Associated genes (10):
- apr-1 (Adenomatous polyposis coli protein;Adenomatous polyposis coli protein-related protein 1): implicated via orthology, IEA based on APC (Hsa)
- crt-1 (Calreticulin): marker via orthology, IEA based on CALR (Hsa)
- dpyd-1 (Dihydropyrimidine dehydrogenase): marker via orthology, IEA based on DPYD (Hsa)
- gst-10 (Glutathione S-transferase P 10;glutathione transferase): marker via orthology, IEA based on GSTM1 (Hsa)
- gst-23 (Glutathione S-transferase): marker via orthology, IEA based on GSTM1 (Hsa)
- jun-1 (BZIP domain-containing protein;Transcription factor jun-1): marker via orthology, IEA based on JUNB (Hsa)
- lrp-2 (EGF-like domain-containing protein): implicated via orthology, IEA based on LRP1B (Hsa)
- rict-1 (RICTOR_N domain-containing protein;Rapamycin-insensitive companion of mTOR domain-containing protein): implicated via orthology, IEA based on RICTOR (Hsa)
- rme-2 (EGF-like domain-containing protein): implicated via orthology, IEA based on EGF (Hsa) | marker via orthology, IEA based on EGF (Hsa)
- tra-1 (Sex-determining transformer protein 1): implicated via orthology, IEA based on GLI1 (Hsa)

Further genes annotated to more specific terms (16):
acn-1 arx-1 cdk-1 ddr-2 exc-14 F53E2.2 gpx-3 gpx-4 gpx-5 ptc-1 ptc-3 rac-2 T13H5.8 trt-1 ubr-5 zoo-1
